Combined D-2- and L-2-hydroxyglutaric aciduria
Homo sapiens, DisGeNET, all sources

UMLS: C2746066
Class: Disease or Syndrome

Score 0.3 or more (4):
SLC25A1, L2HGDH, D2HGDH, IDH2

Score below 0.1, mostly text-mined (2):
EPHA3 IDH1
